Gene set: PHF7
Species: Homo sapiens
Database: Harmonizome dataset Pathway Commons Protein-Protein Interactions
Description: PHD finger protein 7. Spermatogenesis is a complex process regulated by extracellular and intracellular factors as well as cellular interactions among interstitial cells of the testis, Sertoli cells, and germ cells. This gene is expressed in the testis in Sertoli cells but not germ cells. The protein encoded by this gene contains plant homeodomain (PHD) finger domains, also known as leukemia associated protein (LAP) domains, believed to be involved in transcriptional regulation. The protein, which localizes to the nucleus of transfected cells, has been implicated in the transcriptional regulation of spermatogenesis. Alternate splicing results in multiple transcript variants of this gene. [provided by RefSeq, May 2013] (NCBI Entrez Gene Database, 51533)
Link: http://www.ncbi.nlm.nih.gov/gene/51533
Set type: interacting protein
Association: protein-protein associations from low-throughput or high-throughput protein-protein interaction data
Measurement: association by data aggregation

Genes (15):
APP, ARIH2, DTX3L, H3-4, IKBKG, MDM2, RNF111, RNF14, RNF34, SRPK1, TRIM26, TRIM41, UBC, USP1, USP15
